Organism: Pseudomonas aeruginosa PAO1
Source: Gene Ontology annotations
Aspect: molecular function
Evidence codes: IEA electronic annotation

Genes annotated directly (1):
- PA5127 (rRNA methylase): enables, IEA

GO term: tRNA (5-carboxymethylaminomethyluridine(34)-2'-O-ribose)-methyltransferase activity
Catalysis of the reaction: 5-carboxymethylaminomethyluridine34 in tRNA(Leu) + S-adenosyl-L-methionine = 5-carboxymethylaminomethyl-2'-O-methyluridine34 in tRNA(Leu) + H+ + S-adenosyl-L-homocysteine.
Identifier: GO:0141102
Synonyms: tRNA (5-carboxymethylaminomethyluridine(34)-2'-O)-methyltransferase activity; tRNA (cytidine(34)/5-carboxymethylaminomethyluridine(34)-2'-O)- methyltransferase activity
Parent terms: is a tRNA (uridine) methyltransferase activity
